Organism: Homo sapiens
Source: Harmonizome dataset WikiPathways Pathways
Set type: pathway

Genes (22):
ANPEP, G6PD, GCLC, GCLM, GGT1, GGT2P, GGT5, GPX1, GPX2, GPX3, GPX4, GSR, GSS, GSTA1, GSTA2, GSTA5, GSTM1, GSTM2, GSTT1, GSTT2, GSTT2B, IDH1

Gene list: Glutathione metabolism(Homo sapiens)
Link: http://www.wikipathways.org/instance/WP100_r74146
